Organism: Mus musculus
Source: Enrichr library ESCAPE
Set type: gene sets from embryonic stem cell studies: binding targets, perturbation responses, interactions and screen hits
Resource: http://www.maayanlab.net/ESCAPE/

Genes (2978):
1110034A24RIK, 1700001O22Rik, 1700010I14Rik, 1700020L24Rik, 1700021K14RIK, 1700025G04Rik, 2510009E07Rik, 40971, 40979, 41155, 41157, 41160, 41167, 4930524B15Rik, Grp, 5730410E15RIK, 6330500D04RIK, 9630041N07RIK, AA960436, Aaas, Aard, Loricrin, Aatf, Aatk, AB041550,
Abcb4, Abcb8, Abcc3, Abcc8, Abcg4, Abhd10, Abhd15, Abhd3, Abhd5, Abhd8, Ablim3, Abtb2, Abtb3, Acad11, Acan, Ace, Ache, Ccr10, Ccr9, Ackr5, Acot1, Acot3, Acot5, Acot6, Acp7, Acr,
Acss1, Actr5, Actrt3, Acvr1, Acvr1c, Acvrl1, Adad1, Adam11, Adam12, Adam22, Adam33, Adamts15, Adamts17, Adamts18, Adamts19, Adamts2, Adamts20, Adamts3, Adamts5, Adamts1, Adamts7, Adamts8, Adamtsl5, Adap1, Adap2, Adcy1,
Adcy2, Adcy3, Adcy5, Adcy6, Adcy7, Adcy8, Adcy9, Adcyap1r1, Add3, Adgra2, Adgrb1, Adgrb2, Adgrb3, Adgrg1, Adgrg5, Adgrg6, Adgrl3, Adgrv1, Adhfe1, Adm, Adora1, Adora2a, Adra1a, Adra1b, Adra1d,
Adra2a, Adra2b, Adra2c, Adrb1, Aebp1, AF529169, Afap1l1, Afap1l2, Aff1, Aff2, Agap2, Ago4, Agpat3, Ahcy, Ahnak, AI118078, AI132487, AI314180, AI427515, AI464131, AI593442, AI595406, AI597479, AI646023, AI851790,
Aif1l, AIM1, Ajap1, Ajm1, AK220484, AK3L1, Ak5, Akap13, Akt1, Akt1s1, Alcam, Aldh1a2, Aldh1a3, Aldh5a1, Alg3, Alk, Aloxe3, Alx1, Alx3, Alx4, Amer2, Amfr, Amigo1, Amigo2, Amn,
Ampd3, Ank, Ank1, Ankrd10, Ankrd13b, Ankrd13d, Ankrd27, Ankrd33b, Ankrd34a, Ankrd34b, Ankrd44, Ankrd53, Ankrd63, Anks6, Ano10, Ano5, Anpep, Antxr1, Antxr2, Ap1g2, Ap5b1, Apba1, Apba2, Apba3, Apbb1ip,
Apbb2, Apcdd1, Apln, Aplp2, Apold1, App, Aqp3, Aqp5, Aqp6, Ar, Areg, Arfgef1, Arfgef3, Arg2, Arhgap20, Arhgap10, Arhgap24, Arhgap26, Arhgap29, Arhgap31, Arhgap6, Arhgap9, Arhgdig, Arhgef10l, Arhgef15,
Arhgef17, Arhgef26, Arhgef28, Arhgef7, Arid3a, Arid3c, Arl4c, Armc12, Arnt2, Arrb1, Arsb, Arsi, Dok1, Arx, Asap1, Asap2, Ascl1, Ascl2, Asic1, Asic2, Bnc1, Asic4, Aspdh, Ass1, Astl, Astn1,
Astn2, Atad2b, Atf3, Atoh1, Atoh7, Atoh8, Atp10a, Atp11a, Atp12a, Atp1a3, Atp1b2, Atp2a3, Atp2b1, Atp2b2, Atp2b3, Atp6v1c2, Atp8b1, Atxn1, AU042651, Aven, Avp, Avpr1a, AW049604, AW121567, AW125753,
AW146242, AW544981, AW548124, Axin2, B2m, B3galnt1, B3galt5, B3gat2, B3gnt5, B4galnt1, B4galnt2, B4galnt4, B4galt4, B630019K06Rik, Bace2, Bach2, Bad, Bahcc1, Bahd1, Baiap2, Baiap2l1, Barhl1, Barhl2, Barx1, Barx2,
Batf3, Baz1a, Bbc3, Bbx, BC003885, BC004044, BC021891, BC022623, BC029169, BC030476, BC030500, BC035537, BC038286, BC038822, BC048355, BC052055, BC055107, BC057371, BC061194, BC062109, BC067047, Bcan, Bcl11a, Bcl11b, Bcl2,
Bcl2l11, Bcl6, Bcor, Bcorl1, Bcr, Bdnf, Bdp1, Bend6, Bend7, Bfsp1, Bhlha9, Bhlhe22, Bhlhe23, Bhlhe40, Bhlhe41, Bhmt2, Bicc1, Bik, Bin1, Bloc1s1, Bltp3a, Blvrb, Bmal1, Bmal2, Bmi1,
Bmp1, Bmp2, Bmp3, Bmp4, Bmp6, Bmp7, Bmp8b, Bmper, Bmpr2, Bnc2, Boc, Boll, Borcs5, Bpifb6, Brinp2, Brinp3, Brsk2, Bsn, Bsx, Btaf1, Btn1a1, Bub3, C130074G19Rik, C1ql1, C1ql2,
C1ql3, C1ql4, C1qtnf4, C2cd2, C2cd2l, C76566, C79267, Ca10, Ca4, Ca7, Ca8, Cables1, Cabp7, Cachd1, Cacna1a, Cacna1d, Cacna1e, Cacna1g, Cacna1h, Cacna1i, Cacna1s, Cacna2d1, Cacna2d2, Cacna2d3, Cacnb2,
Cacnb4, Cacng2, Cacng4, Cadm1, Cadm2, Cadm3, Cadps, Cadps2, Calcr, Caln1, Camk1d, Camk2b, Camk2d, Camk2n1, Camk2n2, Camk4, Camkk1, Cap2, Capn2, Card10, Caskin1, Casp7, Casp8, Casr, Casz1,
Catsperz, Cav1, Cav2, Cavin1, Cavin3, Cbfa2t3, Cbln1, Cbln2, Cbln4, Cbr3, Cbx4, Cbx8, Ccbe1, Ccdc121rt3, Ccdc158, Ccdc177, Ccdc3, Ccdc69, Ccdc85a, Ccdc92, Ccdc92b, Ccin, Cckbr, Ccn1, Ccnd2,
Ccno, Cd109, Cd14, Cd248, Cd24a, Cd302, Cd34, Cd70, Cd83, Cdc14a, Cdc14b, Cdc42ep1, Cdc42ep3, Cdc42se2, Cdc50b, Cdh11, Cdh13, Cdh16, Cdh2, Cdh20, Cdh22, Cdh3, Cdh4, Cdh6, Cdh7,
Cdh8, Cdk10, Cdk14, Cdk5r2, Cdk6, Cdk8, Cdkn1c, Cdkn2a, Cdkn2c, Cdpf1, Cdx1, Cdx2, Cebpa, Cebpb, Cebpd, Celf4, Celf6, Celsr1, Celsr2, Cemip, Cerk, Cfap65, Cftr, Cgas, Cgnl1,
Cgrrf1, Ch25h, Chat, Chd3, Chd5, Chd7, Chmp2a, Chpt1, Chrd, Chrdl2, Chrm1, Chrm3, Chrna1, Chrna3, Chrna4, Chrna5, Chrnb1, Chrnd, Chst11, Chst15, Chst2, Chst3, Chst7, Chst8, Chsy1,
Chsy3, Cibar1, Cidea, Cideb, Cilp2, Cited1, Cited4, Ciz1, Clcf1, Cldn10, Cldn23, Cldn3, Cldn5, Clec2l, Clgn, Clic6, Clip1, Clip4, Clmp, Clrn3, Clstn1, Clstn2, Clvs2, Cmtm4, Cmtm8,
Cnih3, Cnksr2, Cnnm1, Cnnm3, Cnnm4, Cnot6l, Cnppd1, Cnr1, Cnrip1, Cntln, Cntn4, Cntnap1, Cntrob, Coasy, Cobll1, Coch, Col12a1, Col13a1, Col14a1, Col15a1, Col19a1, Col23a1, Col24a1, Col25a1, Col26a1,
Col27a1, Col2a1, Col4a1, Col4a2, Col4a3, Col4a4, Col5a1, Col8a2, Col9a3, Colec12, Colgalt1, Colgalt2, Commd3, Comp, Cops3, Corin, Coro2b, Coro6, Cox19, Cpe, Cpeb1, Cpeb2, Cpm, Cpne2, Cpne5,
Cpne7, Cpne8, Crabp1, Creg1, Creg2, Crhbp, Crhr1, Crim1, Crlf1, Crmp1, Crtac1, Crtc3, Cryba2, Csf1, Csgalnact1, Csmd1, Csmd3, Csnk1e, Csnk2a1, Csrnp2, Ctdspl, Ctif, Ctnnd2, Cttnbp2, Cuedc1,
Cul9, Cux1, Cwh43, Cxcl1, Cxcl12, Cxcl14, Cxcl16, Cxcl5, Cxcr4, Cxxc4, Cyb5r4, Cybrd1, Cyfip2, Cygb, Cyp1b1, Cyp24a1, Cyp26a1, Cyp26b1, Cyp26c1, Cyp46a1, Cyp4b1, Cys1, D11BWG0517E, D16Ertd472e, D430041D05Rik,
D630003M21Rik, D8Ertd738e, D930020B18Rik, Daam2, Dab1, Dab2, Dach1, Dact1, Dagla, Dapk1, DBC1, Dbndd2, Dbx1, Dcaf12l1, Dcaf12l2, Dcbld1, Dcdc2a, Dclk1, Dclk3, Dctn3, Ddah1, Ddit4l, Ddn, Def8, Defb25,
Degs2, Dennd11, Dennd2d, Dennd5b, Des, Dgat1, Dgat2, Dgkg, Dgkh, Dgki, Dgkk, Dgkz, Dhh, Dhrs3, Hrh2, Dio3, Dipk1c, Diras2, Dkk1, Dkk2, Dleu7, Dlgap2, Dlgap3, Dlk1, Dlk2,
Dll1, Dll4, Dlx1, Dlx2, Dlx3, Dlx4, Dlx5, Dlx6, Dmbx1, Dmgdh, Dmrt1, Dmrt2, Dmrt3, Dmrta1, Dmrta2, Dnaaf9, Dnah11, Dnaja4, Dnajb3, Dnajc22, Dner, Dnm1, Dnmt3a, Doc2b, Dock10,
Dock3, Dock8, Dok6, Dok7, Donson, Dop1b, Dpagt1, Dpf3, Dph1, Dpp10, Dpp4, Dpp6, Dpysl4, Dram1, Draxin, Drc2, Drd1, Drd4, Drd5, Drgx, Dscam, Dscaml1, Dsp, Dtx1, Dtx4,
Duox2, Duoxa2, Dusp15, Dusp2, Dusp26, Dusp4, Dusp5, Dusp7, Dusp8, Dusp9, Dux, Dync1i1, Dyrk2, Dysf, Dzip1l, E2f6, Ebf1, Ebf2, Ebf4, Ece2, Ecel1, Edaradd, Edem1, Edil3, Edn3,
Ednra, Ednrb, Eef1d, Efhd1, Efna1, Efna3, Efna5, Efnb1, Efnb2, Efr3b, Egflam, Egfr, Egln1, Egr1, Egr2, Egr3, Egr4, Eid1, Eid2, Eif4e3, Eif5, Eif5a2, Elac1, Elapor2, Elfn1,
Elfn2, Elmod1, Elovl4, Elovl7, Emid1, Emilin2, Emilin3, Eml1, Eml3, Eml6, Emp2, Emx1, Emx2, En1, En2, Endod1, Enox1, Enpp1, Entrep1, Entrep2, Eomes, Epas1, Hlf, Nbl1, Epb41l1, Epb41l3, Epb41l4b,
Epha3, Epha4, Epha5, Epha6, Epha7, Epha8, Ephb1, Ephb2, Ephx3, Ephx4, Eps15, Erbb2, Erbb4, Erbin, Ereg, Erich1, Esam, Espn, Esrp2, Esrra, Ess2, Esx1, Esyt2, Esyt3, Etnk2,
Etv3, Etv4, Eva1c, Evx1, Evx2, Exoc3l4, Extl1, Eya1, Eya4, Fa2h, Faah, Fads3, Faf1, Fam110c, Fam110d, Fam131a, Fam131b, Fam163a, Fam163b, Fam171a1, Fam171b, Fam181b, Fam184a, Fam184b, Fam217b, Fam234b,
Fam241a, Fam53b, Fam78a, Fam78b, Far2, Farp1, Fat4, Faxc, Fbln5, Fbln7, Fbn1, Fbn2, Fbp1, Fbxl15, Fbxl7, Fbxl8, Fbxo16, Fbxo32, Fbxo39, Fbxo41, Fbxo44, Fbxw4, Fem1al, Fermt1, Fev,
Fezf2, Ffar4, Fgd5, Fgf11, Fgf12, Fgf13, Fgf14, Fgf16, Fgf18, Fgf2, Fgf20, Fgf3, Fgf5, Fgf8, Fgf9, Fgfbp3, Fgfr2, Fgfr3, Fgfr4, Fhdc1, Fhl2, Fhod1, Fhod3, Fibcd1, Ficd,
Fign, Fitm2, Fjx1, Fkbp1a, Fli1, Flnc, Flrt2, Flt1, Flt3, Flt4, Fmnl1, Fndc3b, Fndc4, Fndc5, Fosl1, Fosl2, Foxa1, Foxa2, Foxb1, Foxb2, Foxc1, Foxc2, Foxd1, Foxd2, Foxd3,
Foxd4, Foxe1, Foxe3, Foxf1, Foxf2, Foxg1, Foxi2, Foxj2, Foxl1, Foxl2, Foxo1, Foxo3, Foxo6, Foxp2, Foxq1, Foxs1, Fras1, Frat1, Frem2, Frmd3, Frmd6, Frmpd1, Fryl, Frzb, Fscn1,
Fsd1l, Fsd2, Fst, Fstl4, Ftcd, Furin, Fut4, Fxyd1, Fxyd5, Fxyd7, Fzd1, Fzd10, Fzd2, Fzd3, Fzd4, Fzd6, Fzd8, Fzd9, Gab1, Gab2, Gabbr2, Gabra1, Gabra2, Gabra4, Gabra5,
Gabrb1, Gabrd, Gabrg3, Gad1, Gad2, Gadd45g, Galnt10, Galnt12, Galnt13, Galnt14, Galnt16, Galnt17, Galnt18, Galnt3, Galnt6, Galnt7, Galntl6, Galr1, Galr2, Gas1, Gas2l1, Gas2l2, Gas6, Gata2, Gata3,
Gata4, Gata5, Gata6, Gatm, Gbf1, Gbx1, Gbx2, Gcat, Gcgr, Gch1, Gchfr, Gdf10, Gdf6, Gdf7, Gdnf, Gdpd1, Gdpd5, Gemin7, Gfi1, Gfod1, Gfra1, Gfra2, Gfra3, Gfra4, Ghr,
Ghsr, Gipc2, Gipc3, Git1, Gja3, Gjb2, Gjb6, Gjd2, Gjd3, Gkap1, Glcci1, Gldn, Gli3, Glis1, Glis3, Glra1, Glrb, Gm266, Gm4952, Gm5089, Gm5878, Gm6034, Gm7276, Gmfb, Gna14,
Gnai1, Gnal, Gnaq, Gnas, Gnat1, Gng10, Gng11, Gng12, Gng4, Gng8, Golga4, Golim4, Gp1bb, Gp5, Gpat3, Gpc1, Gpc5, Gpc6, Gpld1, Gpm6b, Gpr101, Gpr108, Gpr12, Gpr135, Gpr142,
Gpr146, Gpr149, Gpr150, Gpr156, Gpr158, Gpr176, Gpr179, Gpr26, Gpr27, Gpr37, Gpr45, Gpr50, Gpr6, Gpr63, Gpr83, Gpr84, Gpr88, Gprc5b, Gprc5c, Gprin1, Gramd1b, Grb10, Grb14, Greb1, Grem1,
Grem2, Gria2, Gria4, Grid1, Grid2, Grik1, Grik2, Grik3, Grin2a, Grin2b, Grin2c, Grin3a, Grip1, Grm1, Grm3, Grm4, Grm7, Grm8, Grwd1, Gsc, Gse1, Gsg1l, Gsn, Gsx1, Gsx2,
Ngb, Guca1a, Gucy1b1, Gucy2e, Gxylt2, Gyg1, Gypc, H1f0, H2-Ab1, H2-D1, H2-K1, H2-Q1, H2-Q10, H2-Q2, H2-Q6, H2-Q7, H2-Q8, H2-T13, Habp4, Hand1, Hand2, Hapln4, Has3, Hbegf, Hcn1,
Hcn2, Hcn4, Hcrtr2, Hdac7, Hdgfl3, Hectd2, Hecw2, Heg1, Helt, Henmt1, Hes2, Hes5, Hes6, Hes7, Hey2, Heyl, Hgsnat, Hhat, Hhex, Hhip, Hhipl1, Hic1, Hip1r, Hipk2, Hipk3,
Hivep1, Hivep2, Hivep3, Hlx, Hmcn2, Hmga2, Hmgb3, Hmgn3, Hmx1, Hmx2, Hmx3, Hnf1b, Hoatz, Homer2, Cpd, Hoxa1, Hoxa10, Hoxa11, Hoxa13, Hoxa2, Hoxa3, Hoxa4, Hoxa5, Hoxa6, Hoxa7, Hoxa9,
Hoxb1, Hoxb13, Hoxb2, Hoxb3, Hoxb4, Hoxb5, Hoxb6, Hoxb7, Hoxb8, Hoxb9, Hoxc10, Hoxc11, Hoxc12, Hoxc13, Hoxc4, Hoxc5, Hoxc6, Hoxc8, Hoxc9, Hoxd1, Hoxd10, Hoxd11, Hoxd12, Hoxd13, Hoxd3,
Hoxd4, Hoxd8, Hoxd9, Hpcal1, Hpn, Hps4, Hpse, Hr, Hrh1, Hrh3, Hrk, Hs1bp3, Hs2st1, Hs3st1, Hs3st2, Hs3st3a1, Hs3st3b1, Hs3st5, Hs3st6, Hs6st2, Hs6st3, Hsd17b1, Hsf4, Hsf5, Hspa1b,
Hspa2, Hspa4l, Htr1a, Htr1b, Htr1d, Htr1f, Htr2c, Htr4, Htr5b, Htr6, Htr7, Htra1, Htra3, Htra4, Hunk, Ica1, Ica1l, Icam5, Id2, Id4, Ier5, Ifih1, Ifitm10, Ift172, Igdcc4,
Igf1r, Igf2, Igf2bp2, Imp3, Igf2r, Igfbp3, Igfbp4, Igfbp5, Igfbp6, Igfbp7, Igfbpl1, Igsf21, Ihh, Ikzf1, Ikzf3, Il10rb, Il13, Il15ra, Il17ra, Il1rapl2, Il1rl2, Il20ra, Il6ra, Il7, Ilf2,
Impdh1, Ina, Inha, Inhba, Inhbb, Inka1, Inka2, Insl3, Insm1, Insm2, Insrr, Insyn1, Ints15, Intu, Iqcf3, Iqsec2, Irak3, Irf2, Irf4, Irf5, Irf8, Irs1, Irs4, Irx1, Irx2,
Irx3, Irx4, Irx5, Irx6, Isg15, Isl1, Isl2, Islr2, Ism1, Isoc1, Itga1, Itga11, Itga3, Itga7, Itga9, Itgb3, Itgb4, Itgb8, Itpka, Itpkb, Itpr2, Itpripl2, Jag1, Jak2, Jam3,
Jazf1, Jcad, Jdp2, Jhy, Josd2, Jph1, Jph3, Jph4, Jun, Jund, Kank4, Kazald1, Kbtbd12, Kbtbd13, Kbtbd2, Kcna1, Kcna2, Kcna3, Kcna6, Kcna7, Kcnab3, Kcnb1, Kcnc1, Kcnc2, Kcnc4,
Kcnd2, Kcnd3, Kcne5, Kcnf1, Kcng3, Kcng4, Kcnh1, Kcnh3, Kcnh5, Kcnip1, Kcnj11, Kcnj12, Kcnj14, Kcnj3, Kcnj4, Kcnj6, Kcnj8, Kcnk1, Kcnk12, Kcnk13, Kcnk15, Kcnk2, Kcnk3, Kcnk4, Kcnk6,
Kcnk9, Kcnma1, Kcnmb4, Kcnn1, Kcnn2, Kcnq2, Kcnq3, Kcnq4, Kcnq5, Kcns1, Kcns2, Kcns3, Kcnt1, Kcnv1, Kctd1, Kctd12, Kctd15, Kctd21, Kctd8, Kdelr3, Kdg4, Kdr, Keap1, Khdc3, Khdrbs2,
Kif12, Kif1a, Kif26a, Kif26b, Kif3a, Kif7, Kirrel3, Kiss1, Kit, Kitl, Kl, Klf4, Klhdc1, Klhdc2, Klhdc8a, Klhl1, Klhl14, Klhl15, Klhl23, Klhl30, Klhl40, Mafa, Klrg2, Kndc1, Kremen2,
Krt1, Krt18, Krt8, Krt83, Krt88, Ky, L3mbtl3, L3mbtl4, Lad1, Lamc2, Lamc3, Lamp5, Lancl3, Larp1b, Larp6, Lats2, Lbh, Lbhd2, Lbx1, Lbx2, Ldlrad4, Lef1, Lemd1, Lepr, Lfng,
Lgals12, Lgals3, Lgi2, Lgi3, Lgi4, Lgr5, Lgr6, LHFP, Lhfpl2, Lhfpl3, Lhfpl4, Lhpp, Lhx1, Lhx2, Lhx4, Lhx5, Lhx6, Lhx8, Lhx9, Limch1, Lin7a, Lipg, Tbx1, Lmf1, Lmo1,
Lmo2, Lmx1a, Lmx1b, LOC545291, LOC547349, Lonrf3, Lox, Loxl1, Loxl3, Lpar1, Lpar3, Lpgat1, Lpl, Lrat, Lrrn4, Lrfn2, Lrfn5, Lrg1, Lrig1, Lrp1b, Lrp2, Lrp3, Lrp8, Lrrc10, Lrrc10b,
Lrrc26, Lrrc32, Lrrc3b, Lrrc4, Lrrc7, Lrrc73, Lrrc8c, Lrrfip1, Lrrk1, Lrrk2, Lrrn1, Lrrn2, Lrrtm1, Lrrtm3, Lsamp, Lst1, Ltb, Ltb4r1, Ltb4r2, Ltbp2, Ltbp3, Ltbr, Ltk, Luzp2, Ly6h,
Lyl1, Lyn, Lypd1, Lypd6b, Lysmd2, Lyzl4, Lyzl6, Fez1, Mab21l1, Mab21l2, Macf1, Macir, Macroh2a1, Macroh2a2, Mad2l2, Mael, Maf, Mafb, Mal, Mal2, Malt1, Mamdc4, Mamld1, Man1a, Man1c1,
Man2a1, Maneal, Mansc1, Map3k20, Map3k5, Map3k8, Gckr, Map6, Map6d1, Mapk12, Mapk14, Mapk15, Mapk8ip1, Mapkapk2, Ebf3, Mapt, Marcks, Mark1, Marveld3, Matk, Matn4, Mb21d2, Mbnl1, Mboat1, Mc4r,
Mcam, Mcc, Mchr1, Mcidas, Mcoln1, Mctp1, Mcub, Mdfic, Mdga1, Mdga2, Mecom, Mecr, Medag, Megf11, Meioc, Meis1, Meis2, Meox2, Mesp1, Mesp2, Metrnl, Mettl24, Mfap3l, Mfhas1, Mfsd2a,
Mfsd6, Mgat4b, Mgll, Mia2, Micall1, Mindy2, Mixl1, Mkx, Mlf1, Mllt10, Mllt3, Mlst8, Mlx, Mlxipl, Mmp14, Mmp15, Mmp17, Mmp24, Mn1, Mnx1, Mocos, Morc4, Moxd1, Mpdz, Mpg,
Mpp3, Mpped1, Mras, Mrc2, Mri1, Mroh5, Mrpl34, Mrps23, Mrs2, Mms19, Msc, Msi1, Msrb3, Msx1, Msx2, Msx3, Mt1, Mt2, Mtarc1, Mthfsd, Mtmr10, Mto1, Mtus1, Mtus2, Mtx1,
Muc1, Muc5b, Mvb12b, Mxi1, Myb, Mycbp2, Mycs, Myl3, Mynn, Myo16, Myo5b, Myod1, Mypop, Myrip, Mzb1, N28178, N4bp2l1, N4bp2l2, Nab1, Nab2, Nacc2, Nae1, Nags, Nanos3, Nap1l5,
Nat8l, Nav1, Nav2, Nbea, Ncald, Ncam1, Ncam2, Ncan, Nckap5, Ncmap, Ncs1, Ndn, Ndnf, Ndrg1, Ndufa13, Ndufaf3, Nebl, Necab1, Nectin1, Nefh, Nefl, Nefm, Negr1, Nell1, Nell2,
Nemp1, Nes, Neto1, Neto2, Neurl1b, Neurod1, Neurod2, Neurog1, Neurog2, Neurog3, Nexn, Nfatc1, Nfatc2, Nfe2l3, Nfia, Nfib, Nfil3, Nfix, Nfkb1, Nfkbie, Ngef, Ngf, Ngfr, Nherf1, Nherf4,
Nhlh2, Nhlrc4, Nhs, Nicol1, Nin, Ninj1, Nipal2, Nkain2, Nkain3, Nkd1, Nkd2, Nkx1-2, Nkx2-1, Nkx2-2, Nkx2-3, Nkx2-4, Nkx2-5, Nkx2-6, Nkx2-9, Nkx3-1, Nkx3-2, Nkx6-1, Nkx6-2, Nlgn1, Nlrp6,
Nod1, Nog, Nol3, Nol4, Nos1ap, Notch2, Notum, Npas1, Npas2, Npas3, Npb, Npdc1, Nphs2, Npnt, Nppc, Npr1, Npr2, Npr3, Nptx1, Nptx2, Nptxr, Npy, Npy2r, Nr2e1, Nr2f1,
Nr2f2, Nr3c1, Nr3c2, Nr4a2, Tec, Nr4a3, Nr5a1, Nrap, Nrarp, Nrcam, Nrg3, Nrgn, Nrip1, Nrip3, Nrk, Nrn1, Nrp1, Nrp2, Nrxn2, Nsd2, Nsg1, Nsmaf, Nsun7, Nt5c1a, Nt5e, Nt5m,
Ntf3, Ntf5, Ntm, Ntmt1, Ntn1, Ntn3, Ntn4, Ntng1, Ntng2, Ntrk1, Ntrk2, Ntrk3, Ntsr1, Ntsr2, Nuak1, Nudt4, Nxn, Nxph1, Nxph4, Oaf, Obi1, Obsl1, Ocln, Olfm1, Olfm2,
Olig1, Olig2, Olig3, Onecut1, Onecut2, Onecut3, Opalin, Opcml, Oprd1, Id3, Or2i1, Osbpl6, Osmr, Osr1, Osr2, Otop1, Otp, OTTMUSG00000001070, OTTMUSG00000008243, OTTMUSG00000008561, OTTMUSG00000009974, OTTMUSG00000015750, OTTMUSG00000015762, OTTMUSG00000019524, Otud7a,
Otx1, Otx2, Ovol1, Ovol2, Oxct2a, Oxct2b, Oxt, Oxtr, P2rx5, P2ry1, P2ry2, P2ry6, P3h2, P4ha2, Pacsin1, Pak5, Pakap, Palm3, Pank4, Panx1, Panx2, Papolb, Pag1, Pappa, Paqr4, Paqr5,
Paqr9, Pard3b, Pard6g, Parm1, Parp12, Parp8, Parva, Pax1, Pax2, Pax3, Pax4, Pax5, Pax6, Pax7, Pax8, Pax9, Pbx3, Pbx4, Pcdh1, Pcdh10, Pcdh11x, Pcdh17, Pcdh18, Pcdh19, Pcdh7,
Pcdh8, Pcdha1, Pcdha10, Pcdha11, Pcdha12, Pcdha2, Pcdha3, Pcdha4, Pcdha5, Pcdha6, Pcdha9, Pcdhac2, Pcdhb17, Pcdhb18, Pcdhb19, Pcdhb20, Pcdhb21, Pcdhb22, Pcdhb3, Pcdhb4, Pcdhb5, Pcdhga10, Pcdhga11, Pcdhga12, Pcdhga5,
Pcdhga8, Pcdhga9, Pcdhgb2, Pcdhgb4, Pcdhgb5, Pcdhgb6, Pcdhgb7, Pcdhgb8, Pcdhgc4, Pcdhgc5, Pcgf1, Pcsk2, Pcsk9, Pdcd2, Pde10a, Pde11a, Pde1b, Pde3a, Pde3b, Pde4a, Pde4dip, Pde5a, Pde6c, Pde8a, Pdgfa,
Pdgfb, Pdgfra, Pdgfrb, Pdia2, Pdia5, Pdlim2, Pdlim4, Pds5b, Pdx1, Pdxk, Pdzrn3, Pear1, Peg12, Peli2, Penk, Per2, Perp, Pex2, Pex6, Pfdn4, Pfkfb3, Pfn3, Pgap4, Pgbd5, Pgcka1,
Pgk1, Pgls, Pgm5, Pgr, Phactr2, Phf13, Phf19, Phf2, Phkg1, Phlda1, Phlda2, Phldb1, Phldb2, Phldb3, Phlpp2, Phox2a, Phox2b, Phpt1, Pianp, Pid1, Pigq, Pigt, Pigz, Pik3ap1, Pik3cd,
Pim1, Pip4k2a, Pip5k1b, Pitpnm1, Pitpnm3, Pitx1, Pitx2, Pitx3, Piwil4, Pkdrej, Pkib, Pknox2, Pkp1, Plaat1, Plaat5, Plagl1, Plbd1, Plcb1, Plcl1, Plcl2, Plcxd3, Pld5, Plec, Plekha2, Plekhg3,
Plekhh2, Plekhh3, Plekho1, Plin4, Plin5, Plk2, Plk3, Plk5, Pllp, Plpp4, Plpp6, Plppr4, Plppr5, Plscr4, Plxna2, Plxna4, Plxnc1, Plxnd1, Pmaip1, Pmepa1, Pnma2, Pnma8b, Podn, Podxl, Podxl2,
Pogk, Polr1b, Polr1c, Rbp4, Polr3gl, Pon2, Popdc1, Popdc3, Pou2f3, Pou3f1, Pou3f2, Pou3f3, Pou3f4, Pou4f1, Pou4f2, Pou4f3, Pparg, Ppargc1b, Ppbp, Ppfia2, Ppic, Ppl, Ppm1e, Ppm1h, Ppm1l,
Ppp1r14c, Ppp1r16b, Ppp1r1b, Ppp1r26, Ppp1r3d, Ppp1r9b, Ppp2r2b, Ppp2r2c, Ppp2r5a, Ppp2r5d, Ppp3ca, Ppp3cc, Ppp4r4, Prag1, Prdm12, Prdm13, Prdm14, Prdm16, Prdm6, Prdm8, Prdx5, Prex2, Mbp, Prickle1, Prickle2,
Prima1, Prkag2, Prkar2a, Prkca, Prkcb, Prkce, Prkch, Prkcq, Prkd1, Prkg1, Prkg2, Rax, Prlhr, Prm1, Prm2, Prm3, Prmt8, Prok2, Prokr2, Prom1, Proser2, Prox1, Prpf4b, Prph, Prr15,
Prr16, Prr18, Prrt4, Prrx1, Prrx2, Prss12, Prss23, Prss46, Prtg, Psmb8, Psmb9, Ptbp3, Ptch1, Ptchd1, Ptf1a, Ptgdr, Ptger1, Ptger2, Ptger3, Ptger4, Ptgr3, Pth1r, Pthlh, Ptk2, Ptpdc1,
Ptpn14, Ptpn5, Ptpn9, Ptpra, Ptprb, Ptpre, Ptprj, Ptprm, Ptpro, Ptprt, Ptpru, Ptprz1, Ptx3, PUNC, Pvalb, Pxdc1, Pxdn, Pmp22, Pxylp1, Pygo1, Qrfpr, Qrfprl, R3hdm4, Rab15, Rab20,
Rab27b, Rab2a, Rab31, Rab3b, Rab3ip, Rab40b, Rab6b, Rab8b, Raet1a, Rai1, Rai2, Ralyl, Ramp1, Ramp2, Rap1gap, Rap1gap2, Rap1gds1, Rap2b, Rapgef3, Rapgef4, Rarb, Rasef, Rasgef1c, Rasgrf1, Rasgrf2,
Rasl10a, Rasl11a, Rasl12, Rassf10, Rassf5, Raver2, Rbfox1, Rbm24, Rbm28, Rbpjl, Rcor1, Rcsd1, Rdh1, Rdh10, Reep1, Reln, Rem1, Rerg, Ret, Rftn1, Rfx4, Rfx6, Rgl1, Rgl3, Rgma,
Rgmb, Rgs10, Rgs11, Rgs20, Rgs6, Rgs7, Rgs7bp, Rgs8, Rgs9bp, Rhbdf1, Rhbdl3, Rhob, Rhobtb1, Rhobtb3, Rhoj, Rimbp3, Rims1, Rims2, Rims4, Rin3, Cck, Ripk4, Ripply2, Ripply3, Rmdn3,
Rmp24, Rnd3, Rnf103, Rnf128, Rnf130, Rnf144a, Rnf150, Rnf152, Rnf180, Rnf220, Rnf225, Rnf39, Rnf6, Rnf8, Rnpep, Robo2, Rom1, Ror2, Ror1, Rora, Rorb, Rorc, Rpl30, Rpl7, Rprm, Rprml, Rps12,
Rps6ka4, Rrad, Rragd, Rreb1, Rrs1, Rspo1, Rspo2, Rspo3, Rspo4, Rsrc1, Rtkn, Rtl4, Rtl5, Rtn1, Rtn4r, Rtn4rl1, Rtn4rl2, Rufy4, Runx1, Runx1t1, Rusc2, Rxfp3, Rxra, Rxrg, Ryr2,
Cabp1, S1pr1, Sall3, Samd14, Samd4, Samd5, Sapcd2, Satb1, Satb2, Sav1, Sbspon, Scamp1, Scara3, Scarf2, Sccpdh, Scmh1, Scn1b, Scn3b, Scn4a, Scn4b, Scn5a, Scn8a, Scnn1a, Scnn1b, Scrt1,
Scube1, Scube2, Scube3, Sdc1, Sdc3, Sdk1, Sdk2, Sel1l3, Selenon, Sema3c, Sema3d, Sema3f, Sema5a, Sema5b, Sema6a, Sema6b, Sema6d, Sema7a, Serf1, Serinc2, Serinc3, Serpine2, Sertad4, Sertm1, Sesn1,
Sez6, Sez6l, Sfmbt2, Sfrp1, Sfrp2, Sfrp5, Sp5, Sftpc, Sgcb, Sgcz, Sgk3, Sgpp1, Sgpp2, Sh3bp5, Sh3pxd2b, Sh3rf3, Shank2, Shank3, Shc2, Shc3, Shc4, Shcbp1l, She, Shh, Shisa2, Shisa3,
Shisa6, Shisal2b, Shmt2, Shox2, Shroom1, Shroom3, Shtn1, Siah2, Sidt1, Sidt2, Sim1, Sim2, Sirpa, Sirt1, Six1, Six2, Six3, Six5, Six6, Skida1, Skor1, Skor2, Slc10a4, Slc10a4-ps, Slc12a5,
Slc13a3, Slc13a5, Slc16a12, Slc16a14, Slc16a2, Slc16a8, Slc16a9, Slc17a7, Slc18a3, Slc18b1, Dda1, Slc1a1, Slc1a2, Slc1a6, Slc22a17, Slc22a21, Slc22a23, Slc22a3, Slc22a4, Slc22a7, Slc23a3, Slc24a2, Slc24a4, Gda, Slc25a21,
Slc25a29, Slc25a4, Slc26a4, Slc26a8, Slc27a1, Slc2a13, Slc30a10, Slc30a2, Slc30a3, Slc30a4, Slc32a1, Slc34a2, Slc35d3, Slc35f1, Slc35f2, Slc35f3, Slc35g1, Slc35g2, Slc36a4, Slc38a3, Slc39a8, Slc41a2, Slc43a1, Slc44a5, Slc45a3,
Slc47a1, Slc47a2, Slc4a4, Slc5a1, Slc5a8, Slc60a1, Slc67a1, Slc6a1, Slc6a11, Slc6a17, Slc6a2, Slc6a20a, Slc6a4, Slc6a5, Slc7a10, Slc7a14, Slc7a1, Slc7a2, Slc7a8, Slc8a3, Slc9a2, Slc9a3, Slc9a5, Slc9a7, Slco2a1, Slco3a1,
Slco5a1, Slit1, Slit2, Slit3, Slitrk3, Slitrk4, Slitrk5, Smad3, Smad6, Smad7, Smad9, Smarca2, Smarcd3, Smg9, Smoc2, Smo, Smpd3, Smug1, Snap91, Sncaip, Sncb, Sned1, Snph, Snrnp48, Sntb1,
Sntg1, Snx22, Snx24, Snx33, Snx7, Soat2, Sobp, Socs1, Socs7, Sorcs1, Sorcs2, Sorcs3, Sost, Sowaha, Sowahb, Sowahd, Sox1, Sox11, Sox13, Sox17, Sox18, Sox21, Sox3, Sox30, Sox4,
Sox6, Sox7, Sox8, Sox9, Sp8, Sp9, Spata3, Spata6l, Spats2l, Speg, Spen, Sphk1, Spock1, Spock2, Spock3, Spon1, Sprn, Spry1, Spry4, Spryd3, Spsb1, Spsb4, Sptbn2, Sptbn4, Sptssb,
Srcin1, Srd5a2, Srf, Srp68, Srrd, Ssbp2, Sstr1, Sstr2, Sstr4, St3gal1, St3gal5, St3gal6, St6gal2, St6galnac5, St8sia1, St8sia2, St8sia3, St8sia4, St8sia5, St8sia6, Stac, Stac2, Stambpl1, Stard10, Stard3,
Stat5a, Stat5b, Stau2, Stbd1, Stc2, Stk32c, Stk39, Stox2, Strip2, Strn, Stx17, Stxbp5, Stxbp6, Susd3, Susd4, Susd5, Susd6, Sv2b, Svep1, Sycp2, Syn2, Sync, Syndig1l, Syne2, Synm,
Synpo, Sypl2, Syt10, Syt12, Syt16, Syt2, Syt6, Syt7, T, Tac1, Tacr1, Tacr3, Tacstd2, Tada1, Tal1, Tap1, Tbc1d1, Tbc1d24, Tbc1d4, Tbc1d9, Tbkbp1, Tbr1, Tbx15, Tbx18, Tbx2,
Tbx20, Tbx21, Tbx3, Tbx4, Tbx5, Tcea2, Tcerg1l, Me1, Tcf12, Tcf21, Tcfl5, Tdrd1, Tdrd6, Tdrkh, Tead4, Tenm4, Tent4a, Tesc, Tex22, Tfap2a, Tfap2b, Tfap2c, Tfap2d, Tfap2e, Tfrc, Tgfb1,
Tgfb2, Tgfbi, Tgfbr1, Tgfbr2, Tgfbr3, Tgif2, Thap3, Thbd, Thbs4, Them7, Thpo, Thrb, Thsd7b, Tiam2, Tifa, Tigd5, Timm22, Timp2, Tiparp, Tjp1, Tlcd3a, Tlcd4, Tle1, Tle2, Tll1,
Tll2, Tlx1, Tlx2, Tlx3, Tm6sf1, Tmbim4, Tmc7, Tmcc2, Tmcc3, Tmco6, Tmeff2, Tmem102, Tmem108, Tmem114, Tmem117, Tmem121b, Tmem132d, Tmem132e, Tmem151a, Tmem158, Tmem163, Tmem171, Tmem178, Tmem181a, Tmem192,
Tmem200a, Tmem215, Tmem229a, Tmem229b, TMEM28, Tmem54, Tmem59l, Tmod1, Tmod2, Tmprss2, Tmtc1, Tnfaip2, Tnfaip8, Tnfaip8l3, Tnfrsf11a, Tnfrsf13c, Tnfrsf19, Tnfrsf21, Tnfsf13b, Tnp2, Tnrc18, Tns4, Tnxb, Tob1, Tor3a,
Tox, Tox3, Tpbg, Tpm1, Tpm2, Tpp1, Tppp, Tprg1l, Trabd, Tradd, Traf5, Tram1l1, Trarg1, Trhde, Trib1, Trib2, Tril, Trim36, Trim44, Trim47, Trim58, Trim62, Trim65, Trim9, Trio,
Trmt112, Trnp1, Trp53i13, Trp73, Trpc3, Trpc5, Trpc6, Trpm6, Tsc22d2, Tsc22d3, Tshr, Tshz1, Tshz2, Tshz3, Tspan12, Tspan18, Tspan31, Tst, Ttc34, Ttc38, Ttc39a, Ttc39c, Ttc7, Ttll9, Tub,
Tuba8, Tubb3, Tusc1, Twist1, Twist2, Txndc11, Uap1l1, Uba5, Ubash3b, Ube2e1, Ube2j1, Ube2l3, Ube2m, Ube2q2, Ube2w, Ubtd1, Ubxn2a, Ucn, Ufsp1, Uggt2, Ugt1a1, Uhrf2, Ulk2, Unc13b, Unc5a,
Unc5b, Unc5c, Unc5d, Unc93b1, Uncx, Upf1, Usp25, Usp3, Usp43, Ust, Uts2r, Vamp5, Vash1, Vash2, Vav1, Vav3, Vax1, Vax2, Vcan, Vcpkmt, Vdr, Vegfa, Vegfc, Vgf, Vgll2,
Vim, Vipr1, Vipr2, Vldlr, Vmn1r53, Vps13a, Vps13c, Vps25, Vsig2, Vstm2a, Vstm2b, Vstm2l, Vstm4, Vsx1, Vsx2, Vtn, Vwa2, Vwc2, Wac, Wdr54, Wdr86, Wee2, Whamm, Whrn, Wipf1,
Wiz, Wls, Wnk2, Wnt1, Wnt10a, Wnt10b, Wnt11, Wnt16, Wnt2, Wnt2b, Wnt3, Wnt3a, Wnt4, Wnt5a, Wnt5b, Wnt6, Wnt7a, Wnt7b, Wnt9a, Wnt9b, Wrap73, Wscd1, Wscd2, Wt1, Xkr4,
Xrcc3, Yaf2, Ybx2, Yif1a, Yif1b, Zar1, Zbtb16, Zbtb7b, Zbtb7c, Zc3hav1, Zc3hav1l, Zdhhc14, Zdhhc2, Zdhhc22, Zdhhc23, Zeb1, Zfhx3, Zfhx4, Zfp281, Zfp296, Zfp318, Zfp354b, Zfp362, Zfp367, Zfp36l1,
Zfp36l3, Zfp385b, Zfp423, Zfp467, Zfp503, Zfp521, Zfp536, Zfp541, Zfp579, Zfp593, Zfp612, Zfp623, Zfp641, Zfp664, Zfp697, Zfp703, Zfp704, Zfp711, Zfp800, Zfp804a, Zfp827, Zfp9, Zfpm1, Zfpm2, Zfyve21,
Zfyve28, Zhx2, Zic1, Zic2, Zic4, Zic5, Zkscan16, Zmiz1, Zmynd11, Zmynd15, Znrd2, Znrf4, Zpbp2, Zswim5

Gene set: CHiP MTF2-20144788
Study: PMID:20144788
